phenylalanyl-tRNA aminoacylation
Candida dubliniensis CD36, Gene Ontology annotations

The process of coupling phenylalanine to phenylalanyl-tRNA, catalyzed by phenylalanyl-tRNA synthetase. The phenylalanyl-tRNA synthetase is a class-II synthetase. However, unlike other class II enzymes, The activated amino acid is transferred to the 2'-OH group of a phenylalanine-accepting tRNA. The 2'-O-aminoacyl-tRNA will ultimately migrate to the 3' position via transesterification.

Identifier: GO:0006432
Parent terms: is a tRNA aminoacylation for protein translation
Aspect: biological process
Evidence codes: IEA electronic annotation

Genes annotated directly (1):
- MSF1 (phenylalanine--tRNA ligase): acts upstream of or within, IEA
